Organism: Mus musculus
Source: MouseCyc, ConsensusPathDB

Genes (4):
Sars2, Sars1, Sephs1, Sephs2

Pathway: selenocysteine biosynthesis II (archaea and eukaryotes)
